Hypokalemia
Homo sapiens, Comparative Toxicogenomics Database

Identifier: MESH:D007008

Marker or mechanism genes (5):
- ADRB2 (adrenoceptor beta 2): PMID 17292646, 1848636, 2826064
- INS (insulin): PMID 496411
- NPPB (natriuretic peptide B): PMID 20339970
- NR3C1 (nuclear receptor subfamily 3 group C member 1): PMID 11932321
- POMC (proopiomelanocortin): PMID 10100081, 1327015, 323586, 4323972, 6254450

Therapeutic target genes (2):
- AGT (angiotensinogen): PMID 7182184
- SST (somatostatin): PMID 2563217
